Disease: sudden infant death syndrome
Species: Xenopus laevis
Database: Alliance of Genome Resources disease annotations
Description: A syndrome that is characterized by the sudden death of an infant that is not predicted by medical history and remains unexplained after a thorough forensic autopsy and detailed death scene investigation.
Identifier: DOID:9007
Synonyms: cot death; cot deaths; crib death; SID; SIDS; sudden death of nonspecific cause in infancy
Parent terms: is a syndrome; is a Infant Death; is a Sudden Death
Evidence codes: IEA electronic annotation

Associated genes (6):
- snta1.L (syntrophin, alpha 1 L homeolog): implicated via orthology, IEA based on SNTA1 (Hsa)
- scn5a.S (sodium channel, voltage gated, type V alpha subunit S homeolog): implicated via orthology, IEA based on SCN5A (Hsa)
- vegfa.L (vascular endothelial growth factor A L homeolog): marker via orthology, IEA based on VEGFA (Hsa)
- vegfa.S (vascular endothelial growth factor A S homeolog): marker via orthology, IEA based on VEGFA (Hsa)
- snta1.S (syntrophin, alpha 1 S homeolog): implicated via orthology, IEA based on SNTA1 (Hsa)
- scn5a.L (sodium channel, voltage gated, type V alpha subunit L homeolog): implicated via orthology, IEA based on SCN5A (Hsa)
